# TRPM7 (transient receptor potential cation channel subfamily M member 7)

Organism: Homo sapiens
Source: KEA3, BioGRID 2021 library
Content: binding partners from BioGRID

Interacting proteins (34):
ARL15, CA9, CANX, FASN, FKBP8, H3-4, HDAC1, HRAS, KRAS, LAMP1, MBP, NRAS, OTULINL, PLCB1, PLCB2, PLCB3, PLCG1, PNLDC1, PTPN1, RAB7A, RHBDD1, RHOT2, RPL27, RPN1, SCYL1,
SLC25A46, SNAP29, ST7, TCTN3, TEX28, TRIM25, TRPM7, VAPA, ZACN
